# Increased glucagon level

Organism: Homo sapiens
Source: Human Phenotype Ontology gene annotations

An elevated concentration of glucagon in the blood circulation.

Genes with this phenotype in their diseases (2):
- CDKN1B (cyclin dependent kinase inhibitor 1B): Multiple endocrine neoplasia type 4 (ORPHA:276152, occasional)
- GCGR (glucagon receptor): GCGR-related hyperglucagonemia (OMIM:619290, 3/3); GCGR-related hyperglucagonemia (ORPHA:438274, obligate)

Identifier: HP:0030688
Parent terms: is a Abnormal circulating glucagon concentration
